protein binding (part 1 of 11)
Saccharomyces cerevisiae S288C, Gene Ontology annotations

Binding to a protein.

Identifier: GO:0005515
Synonyms: protein amino acid binding
Parent terms: is a binding
Child terms with annotated genes: SNARE binding (37); G-protein alpha-subunit binding (3); signaling receptor binding (3); calmodulin binding (14); profilin binding (2); cytoskeletal protein binding (114); transcription factor binding (73); enzyme binding (183); protein domain specific binding (19); clathrin binding (15); cyclin binding (6); heat shock protein binding (25); translation initiation factor binding (28); G-protein beta-subunit binding (4); G-protein gamma-subunit binding (1); ubiquitin-like protein binding (54); GTPase activating protein binding (2); histone binding (41); identical protein binding (197); ATP-dependent protein binding (1); phosphatidylinositol 3-kinase binding (1); transmembrane transporter binding (1); dynein light chain binding (1); dynein heavy chain binding (1); dynein intermediate chain binding (2); protein dimerization activity (75); calcium-dependent protein binding (1); cell adhesion molecule binding (4); protein kinase A binding (1); protein-folding chaperone binding (33); phosphoprotein binding (13); misfolded protein binding (12); dynein light intermediate chain binding (1); importin-alpha family protein binding (2); translation elongation factor binding (10); proline-rich region binding (1); scaffold protein binding (3); cullin family protein binding (4); modification-dependent protein binding (16); cargo receptor ligand activity (1); splicing factor binding (2)
Aspect: molecular function
Evidence codes: IDA direct assay; IPI physical interaction

Genes annotated directly (2440):
- IKI1: enables, IPI with ELP6 (occurs in transcription elongation factor complex) PMID:10688190; IPI with IKI3 (occurs in transcription elongation factor complex) PMID:11435442; IPI with ELP2 (occurs in transcription elongation factor complex) PMID:11689709; IPI with ELP4 (occurs in transcription elongation factor complex) PMID:11689709; 25 more
- LYS20 (homocitrate synthase LYS20): enables, IPI with LYS21 PMID:18467557; IPI with LYS21 PMID:37968396
- SUP45: enables, IPI with SUP35 PMID:16429126; IPI with SUP35 PMID:17008308; IPI with RLI1 PMID:20062004; IPI with SUP35 PMID:37968396; 1 more
- MDM35: enables, IPI with UPS2 PMID:20622808; IPI with UPS3 PMID:20622808; IPI with UPS1 PMID:20622808; IPI with UPS2 PMID:20657548; 2 more
- RFC1: enables, IPI with ECO1 PMID:12665596
- HOT1: enables, IPI with HOG1 PMID:10409737; IPI with RPD3 PMID:14737171; IPI with HOG1 PMID:20489023
- YAR1: enables, IPI with RPS3 PMID:15611164; IPI with RPS3 PMID:37968396
- SPC98: enables, IPI with SPC97 PMID:10688190; IPI with TUB4 PMID:10688190; IPI with SPC97 PMID:16429126; IPI with TUB4 PMID:16429126; 4 more
- CKI1: enables, IPI with NAP1 PMID:16429126; IPI with NAP1 PMID:18467557; IPI with NAP1 PMID:20489023
- CTF18: enables, IPI with CTF8 PMID:11389843; IPI with RFC5 PMID:11486023; IPI with RFC5 (occurs in DNA replication factor C complex) PMID:11486023; IPI with RFC3 PMID:11486023; 16 more
- SQT1: enables, IPI with RPL10 PMID:16429126; IPI with RPL10 PMID:37968396
- HMG2: enables, IPI with HMG1 PMID:16429126; IPI with HMG1 PMID:18467557; IPI with NSG1 PMID:18467557; IPI with HMG1 PMID:31454312; 2 more
- GTR2: enables, IPI with MEH1 PMID:18467557; IPI with SLM4 PMID:23123112; IPI with GTR1 PMID:23123112; IPI with SLM4 PMID:28183979; 4 more
- HOG1 (mitogen-activated protein kinase HOG1): enables, IPI with HOT1 PMID:10409737; IPI with RCK2 PMID:11805837; IPI with SIC1 PMID:15448699; IPI with HSL1 PMID:16688223; 7 more
- SEH1: enables, IPI with NUP85 PMID:11805837; IPI with NUP85 PMID:18160040; IPI with NUP85 PMID:19503077; IPI with NUP85 PMID:19576787; 6 more
- FKS1 (1,3-beta-D-glucan synthase): enables, IPI with RHO1 PMID:8602515
- CNL1: enables, IPI with BLS1 PMID:23547030; IPI with BLS1 PMID:37968396
- PAC11: enables, IPI with DYN2 PMID:11805837; IPI with DYN2 PMID:18719252; IPI with DYN1 PMID:23761070; IPI with DYN2 PMID:23761070
- CWC23: enables, IPI with SPP382 PMID:14690591; IPI with SPP382 PMID:16429126; IPI with SPP382 PMID:16945917; IPI with SPP382 PMID:37968396
- RPN9: enables, IPI with RPT3 PMID:11595789; IPI with RPN11 PMID:11742986; IPI with RPN8 PMID:11742986; IPI with RPN5 PMID:11742986; 19 more
- LEU4: enables, IPI with LEU9 PMID:16429126; IPI with LEU9 PMID:18719252; IPI with LEU9 (has input LEU9) PMID:25841022; IPI with LEU9 PMID:37968396
- DPB2: enables, IPI with POL2 (occurs in epsilon DNA polymerase complex) PMID:12571237; IPI with POL2 (occurs in epsilon DNA polymerase complex) PMID:16369485; IPI with POL2 (occurs in epsilon DNA polymerase complex) PMID:16429126; IPI with POL2 (occurs in epsilon DNA polymerase complex) PMID:23178807; 1 more
- GPI8: enables, IPI with GPI17 PMID:15939668; IPI with GPI16 PMID:16093310; IPI with GAA1 PMID:16093310; IPI with GPI16 PMID:16429126; 6 more
- NKP1: enables, IPI with NKP2 PMID:10688190; IPI with NKP2 PMID:16429126; IPI with NKP2 PMID:18719252; IPI with NKP2 PMID:37968396
- ERB1: enables, IPI with NOP7 PMID:11583614; IPI with NOC2 PMID:11805837; IPI with NOP7 PMID:11805837; IPI with NOG1 PMID:11805837; 27 more
- REC107: enables, IPI with MEI4 (occurs in condensed nuclear chromosome) PMID:14992724; IPI with REC114 (occurs in condensed nuclear chromosome) PMID:14992724; IPI with MEI4 (occurs in condensed nuclear chromosome) PMID:16783010; IPI with REC114 (occurs in condensed nuclear chromosome) PMID:16783010; 5 more
- VMA2: enables, IPI with RAV1 PMID:11283612; IPI with RAV2 PMID:11283612; IPI with RAV1 PMID:16429126; IPI with RAV1 PMID:37968396; 1 more
- BCP1: enables, IPI with RKM1 PMID:16429126; IPI with RKM1 PMID:18719252; IPI with RKM1 PMID:37968396
- CDC24: enables, IPI with STE4 PMID:10087263; IPI with FAR1 PMID:10087263; IPI with FAR1 PMID:10688190; IPI with BEM1 PMID:10688190; 17 more
- RNH203: enables, IPI with RNH202 PMID:10688190; IPI with RNH201 PMID:14734815; IPI with RNH201 PMID:22004424; IPI with RNH202 PMID:22004424; 2 more
- VAN1: enables, IPI with MNN9 PMID:11805837; IPI with MNN9 PMID:37968396; IPI with MNN9 PMID:9430634; IPI with MNN9 PMID:9434768
- MKT1: enables, IPI with PBP1 PMID:15082763
- DOA4: enables, IPI with BRO1 PMID:15326198; IPI with BRO1 PMID:17446860; IPI with RFU1 PMID:19410548
- RFS1: enables, IPI with PST2 PMID:10688190; IPI with PST2 PMID:16429126; IPI with PST2 PMID:18467557; IPI with PST2 PMID:18719252; 1 more
- IDH2: enables, IPI with IDH1 PMID:11042198; IPI with IDH1 PMID:16429126; IPI with IDH1 PMID:19343713; IPI with IDH1 PMID:37968396
- RPN6: enables, IPI with RPN5 PMID:11742986; IPI with RPN5 PMID:11805837; IPI with RPN9 PMID:16429126; IPI with RPN8 PMID:16429126; 9 more
- CYR1: enables, IPI with SRV2 PMID:11805837; IPI with SRV2 PMID:16429126; IPI with GPA2 PMID:16924114; IPI with SRV2 PMID:37968396; 1 more
- SPT6: enables, IPI with SPT5 PMID:12242279; IPI with SPN1 PMID:12242279; IPI with SPN1 PMID:16429126; IPI with SPN1 PMID:20818391; 5 more
- CBF5: enables, IPI with NAF1 PMID:11805837; IPI with NOP6 PMID:11805837; IPI with NAF1 PMID:14690591; IPI with NHP2 PMID:16429126; 8 more
- ERG2: enables, IPI with ERG24 PMID:16300994; IPI with ERG24 PMID:37968396
- NOP16: enables, IPI with EBP2 PMID:25877921; IPI with NOP4 PMID:25877921; IPI with LOC1 PMID:25877921; IPI with MAK21 PMID:25877921; 4 more
- MRPL4: enables, IPI with CBP3 (occurs in mitochondrion) PMID:21670217; IPI with MRPL22 (occurs in mitochondrion) PMID:21670217; IPI with MRPL22 (occurs in mitochondrion) PMID:37968396
- UTP22: enables, IPI with CKA1 PMID:11805837; IPI with UTP18 PMID:11805837; IPI with KRR1 (occurs in ribonucleoprotein complex) PMID:12150911; IPI with UTP20 (occurs in ribonucleoprotein complex) PMID:12150911; 66 more
- SHE4: enables, IPI with MYO2 PMID:16429126; IPI with MYO4 PMID:21115842; IPI with MYO2 PMID:37968396; IPI with MYO4 PMID:37968396
- MPC2: enables, IPI with MPC1 (occurs in mitochondrion) PMID:22628554; IPI with MPC1 (occurs in mitochondrion) PMID:22628558; IPI with MPC1 (occurs in mitochondrion) PMID:25672363
- MPC1: enables, IPI with MPC2 (occurs in mitochondrion) PMID:22628554; IPI with MPC2 (occurs in mitochondrion) PMID:22628558; IPI with MPC3 (occurs in mitochondrion) PMID:22628558; IPI with MPC2 (occurs in mitochondrion) PMID:25672363; 2 more
- RPO31: enables, IPI with RPC25 PMID:16429126; IPI with MAF1 PMID:16429126; IPI with RPC25 PMID:18467557; IPI with MAF1 PMID:21383183; 3 more
- PEX17: enables, IPI with PEX14 (has input PEX14) PMID:12667447; IPI with PEX14 PMID:12667447; IPI with PEX14 PMID:16429126; IPI with PEX19 (has input PEX19) PMID:16679311; 4 more
- APS3: enables, IPI with APL5 PMID:11805826; IPI with APL5 PMID:16429126; IPI with APL5 PMID:37968396
- GIC1: enables, IPI with BUB2 PMID:10688190; IPI with CDC12 PMID:10688190; IPI with BUB2 PMID:14690591; IPI with CDC12 PMID:14690591; 6 more
- KAP95: enables, IPI with NUP100 PMID:11104765; IPI with NUP116 PMID:11104765; IPI with SRP1 (occurs in cytoplasm) PMID:11805837; IPI with NUP2, SRP1 PMID:12065587; 32 more
- TRP2: enables, IPI with TRP3 PMID:16429126; IPI with TRP3 PMID:18719252; IPI with TRP3 PMID:37968396
- EST2: enables, IPI with EST1 PMID:16862158; IPI with EST3 PMID:16862158; IPI with EST1 PMID:25220466
- PRS5: enables, IPI with PRS2 PMID:10688190; IPI with PRS4 PMID:11283351; IPI with ADH7 PMID:17892321; IPI with PRS1 PMID:17892321; 6 more
- RRP45: enables, IPI with SKI6 PMID:11283351; IPI with SKI6 PMID:15951817; IPI with SKI6 PMID:16429126; IPI with CSL4 PMID:16429126; 12 more
- MRC1: enables, IPI with CDC45 PMID:12944972; IPI with NAF1 PMID:14690591; IPI with TOF1 PMID:15755447; IPI with TOF1 PMID:19515819; 5 more
- BUD7 (exomer complex subunit): enables, IPI with CHS6 PMID:16429126; IPI with CHS5 PMID:16429126; IPI with ARF1 PMID:16498409; IPI with CHS6 PMID:16498409; 9 more
- AKR1 (palmitoyltransferase AKR1): enables, IPI with STE4 PMID:16429126; IPI with KEX1 PMID:18467557; IPI with RBD2 PMID:18467557; IPI with KEX1 PMID:37968396; 3 more
- RPA43 (DNA-directed RNA polymerase I subunit RPA43): enables, IPI with RPA14 PMID:18160037; IPI with RPA14 PMID:21983101; IPI with RPA14 PMID:37968396
- COG1: enables, IPI with COG3 (occurs in COG complex) PMID:12011112; IPI with COG2 (occurs in COG complex) PMID:12011112; IPI with COG3 (occurs in COG complex) PMID:15932880; IPI with COG2 (occurs in COG complex) PMID:15932880; 19 more
- MCD1: enables, IPI with IRR1 PMID:10882066; IPI with SMC1 PMID:11805837; IPI with IRR1 PMID:11805837; IPI with SMC3 PMID:11805837; 14 more
- PMT1: enables, IPI with PMT2 PMID:12551906; IPI with PMT3 PMID:12551906; IPI with PMT2 PMID:31285605; IPI with PMT2 PMID:37968396
- MTQ2: enables, IPI with TRM112 PMID:16429126; IPI with TRM112 PMID:17008308; IPI with TRM112 PMID:18719252; IPI with TRM112 PMID:37968396
- SHE3: enables, IPI with MYO4 PMID:11805837; IPI with MYO4 PMID:12446711; IPI with MYO4 PMID:16429126; IPI with SHE2 PMID:16429126; 7 more
- TUB1: enables, IPI with TUB2 PMID:28652389; IPI with TUB2 PMID:37968396
- SLX4: enables, IPI with SLX1 PMID:10688190; IPI with SLX1 PMID:11139495; IPI with SLX1 PMID:11283351; IPI with RTT107 PMID:16267268; 6 more
- BSD2: enables, IPI with RSP5 (has input RSP5) PMID:14988731
- YIH1: enables, IPI with GCN1 PMID:15126500; IPI with GCN1 PMID:21239490; IPI with UniProtKB:P62892 PMID:22404850
- SEC63: enables, IPI with SEC62 PMID:12518317; IPI with SEC66 PMID:16093310; IPI with SEC72 PMID:16093310; IPI with SEC62 PMID:16429126; 8 more
- NOP14 (snoRNA-binding rRNA-processing protein NOP14): enables, IPI with EMG1 (occurs in ribonucleoprotein complex) PMID:11694595; IPI with MPP10 (occurs in ribonucleoprotein complex) PMID:12068309; IPI with ENP1 (occurs in ribonucleoprotein complex) PMID:12150911; IPI with MPP10 (occurs in ribonucleoprotein complex) PMID:12150911; 22 more
- ATG38: enables, IPI with VPS34 PMID:24165940; IPI with ATG14 PMID:24165940
- RPL3: enables, IPI with SRV2 PMID:9125210
- PRP46: enables, IPI with PRP45 (occurs in spliceosomal complex) PMID:10688190; IPI with PRP45 (occurs in spliceosomal complex) PMID:11884590; IPI with PRP45 (occurs in spliceosomal complex) PMID:16429126; IPI with PRP45 (occurs in spliceosomal complex) PMID:18719252; 1 more
- NUT1: enables, IPI with SIN4 PMID:15477388; IPI with MED1 PMID:15477388; IPI with SIN4 PMID:16429126; IPI with MED1 PMID:16429126; 3 more
- LOS1: enables, IPI with CEX1 PMID:17203074
- FAR10 (Far10p): enables, IPI with FAR3 PMID:12588993; IPI with FAR3 PMID:37968396
- TDA2: enables, IPI with AIM21 PMID:16429126; IPI with AIM21 PMID:18719252; IPI with AIM21 PMID:37968396
- VAM6: enables, IPI with VPS33 (occurs in fungal-type vacuole; occurs in HOPS complex) PMID:10944212; IPI with VPS33 (occurs in fungal-type vacuole; occurs in HOPS complex) PMID:16429126; IPI with VPS33 (occurs in fungal-type vacuole; occurs in HOPS complex) PMID:16601699; IPI with VPS33 (occurs in fungal-type vacuole; occurs in HOPS complex) PMID:20453860; 1 more
- IRR1: enables, IPI with MCD1 PMID:10882066; IPI with MCD1 PMID:11805837; IPI with MCD1 PMID:11983169; IPI with MCD1 PMID:17660750; 2 more
- GEF1: enables, IPI with GET3 PMID:16260785
- SSF1: enables, IPI with EBP2 PMID:16429126; IPI with RRP15 PMID:18719252; IPI with EBP2 PMID:25877921; IPI with RRP15 PMID:25877921; 2 more
- AVO1: enables, IPI with TOR2 PMID:12408816; IPI with LST8 PMID:12408816; IPI with TOR2 PMID:14736892; IPI with LST8 PMID:14736892; 1 more
- ARC35: enables, IPI with ARP2 PMID:11805826; IPI with ARC19 PMID:11805826; IPI with ARC40 PMID:11805826; IPI with ARC18 PMID:11805826; 15 more
- GCD14: enables, IPI with GCD10 PMID:16429126; IPI with GCD10 PMID:18719252; IPI with GCD10 PMID:37968396; IPI with GCD10 PMID:9851972
- SSA1: enables, IPI with HSP82 PMID:15766533; IPI with HSC82 PMID:15766533; IPI with RPT6 PMID:16284124; IPI with SSE1 PMID:16429126; 18 more
- YKU80: enables, IPI with SIR4 PMID:14551211; IPI with YKU70 PMID:16429126; IPI with SMT3 PMID:21743457; IPI with RFA1 PMID:22354040; 1 more
- NSE3: enables, IPI with NSE4 PMID:10688190; IPI with NSE4 PMID:14690591; IPI with NSE1 PMID:14690591; IPI with SMC5 PMID:14690591; 4 more
- CDC37: enables, IPI with HSP82 PMID:15766533; IPI with HSP82 PMID:15879519
- TUB2: enables, IPI with RBL2 PMID:18719252; IPI with TUB1 PMID:28652389; IPI with TUB1 PMID:37968396; IPI with RBL2 PMID:9914379
- SPC3: enables, IPI with SEC11 PMID:10206957; IPI with SEC11 PMID:37968396; IPI with SEC11 PMID:9148931
- SEC61: enables, IPI with WBP1 PMID:15831493; IPI with STT3 PMID:15831493; IPI with OST2 PMID:15831493; IPI with SWP1 PMID:15831493; 20 more
- NHP10: enables, IPI with IES5 PMID:10688190; IPI with INO80 PMID:10688190; IPI with INO80 PMID:14645854; IPI with IES5 PMID:16429126; 8 more
- SST2: enables, IPI with GPA1 (occurs in plasma membrane) PMID:16467474; IPI with UniProtKB:P0CI39 (occurs in mating projection; occurs in plasma membrane) PMID:16990133; IPI with GPA1 (occurs in plasma membrane) PMID:8756677
- YPT31: enables, IPI with YIP3 PMID:10688190; IPI with YIF1 PMID:10970842; IPI with GDI1 PMID:11785952; IPI with YIP3 PMID:11785952; 6 more
- PRE1: enables, IPI with PRE2 PMID:11595789; IPI with PRE4 PMID:11595789; IPI with PRE10 PMID:11805837; IPI with PUP3 PMID:11805837; 30 more
- HSL1: enables, IPI with HOG1 PMID:16688223
- RCR1: enables, IPI with RSP5 PMID:17213653
- ARF2: enables, IPI with ARF1 PMID:11805837; IPI with ARF1 PMID:18467557; IPI with ARF1 PMID:31454312; IPI with ARF1 PMID:37968396
- CAF20: enables, IPI with CDC33 PMID:10688190; IPI with CDC33 PMID:11805837; IPI with CDC33 PMID:16429126; IPI with CDC33 PMID:18719252; 2 more
- MCM6 (MCM DNA helicase complex subunit MCM6): enables, IPI with MCM10 PMID:10688190; IPI with MCM4 PMID:12480933; IPI with MCM4 PMID:19896182; IPI with TAH11 PMID:19896182; 10 more
- ELP6: enables, IPI with IKI1 (occurs in transcription elongation factor complex) PMID:10688190; IPI with IKI3 (occurs in transcription elongation factor complex) PMID:11435442; IPI with IKI1 (occurs in transcription elongation factor complex) PMID:11689709; IPI with ELP2 (occurs in transcription elongation factor complex) PMID:11689709; 22 more
- UTP20: enables, IPI with UTP22 (occurs in ribonucleoprotein complex) PMID:12150911; IPI with MPP10 PMID:15590835; IPI with UTP22 (occurs in ribonucleoprotein complex) PMID:16429126; IPI with RRP5 PMID:24239293; 3 more
- KTI11: enables, IPI with ELP2 PMID:18467557; IPI with ELP3 PMID:18467557; IPI with ATS1 PMID:18719252; IPI with ATS1 PMID:25543256; 6 more
- GIR2: enables, IPI with RBG1 PMID:10688190; IPI with RBG2 PMID:10688190; IPI with RBG2 PMID:11805837; IPI with RBG2 PMID:16429126; 6 more
- SNM1: enables, IPI with POP4 (occurs in ribonuclease MRP complex) PMID:11880623; IPI with RPP1 PMID:11880623; IPI with POP1 PMID:11880623; IPI with POP4 (occurs in ribonuclease MRP complex) PMID:15637077; 7 more
- PUF6: enables, IPI with SHE2 PMID:21526221
- KAR3: enables, IPI with VIK1 PMID:10087265; IPI with SMC1 PMID:11087867; IPI with VIK1 PMID:14742714; IPI with VIK1 PMID:17382884; 1 more
- ASI1: enables, IPI with ASI3 PMID:25236469
- SHQ1: enables, IPI with NAF1 PMID:12228251
- TPS1: enables, IPI with TPS2 PMID:16429126; IPI with TPS3 PMID:16429126; IPI with TSL1 PMID:16429126; IPI with TPS3 PMID:18719252; 10 more
- FBP26: enables, IPI with YLR345W PMID:16429126; IPI with YLR345W PMID:18719252; IPI with YLR345W PMID:37968396
- PRP24: enables, IPI with LSM2 PMID:10900456; IPI with LSM8 PMID:10900456; IPI with LSM2 PMID:11805837; IPI with LSM8 PMID:16429126; 2 more
- AIR2: enables, IPI with PAP2 PMID:11805837; IPI with MTR4 PMID:15828860; IPI with PAP2 PMID:15828860; IPI with MTR4 PMID:15935758; 12 more
- SAM50: enables, IPI with SAM35 (occurs in mitochondrion) PMID:15205677; IPI with SAM35 (occurs in mitochondrion) PMID:17410204; IPI with MDM10 PMID:17410204; IPI with SAM35 (occurs in mitochondrion) PMID:20111053; 8 more
- STE11: enables, IPI with STE50 PMID:10688190; IPI with STE50 PMID:11283351; IPI with KSS1 PMID:11805837; IPI with FUS3 PMID:15020407; 12 more
- ASH1 (DNA-binding transcription repressor ASH1): enables, IPI with DEP1 PMID:21179020; IPI with DEP1 PMID:37968396
- NAB3: enables, IPI with NRD1 PMID:16427013; IPI with NRD1 PMID:16429126; IPI with SEN1 PMID:16429126; IPI with SEN1 PMID:18342605; 3 more
- VID24: enables, IPI with VID28 PMID:22645139; IPI with VID28 PMID:37968396
- SLN1: enables, IPI with YPD1 PMID:14656441
- SOP4 (Sop4p): enables, IPI with EMC5 PMID:18467557; IPI with EMC5 PMID:37968396
- EFT2: enables, IPI with SKP1 (occurs in SCF ubiquitin ligase complex) PMID:11283612; IPI with RPP0 PMID:12410829; IPI with DPH2 PMID:18467557; IPI with EMW1 PMID:18467557; 4 more
- JJJ1: enables, IPI with REI1 PMID:16429126; IPI with REI1 PMID:17652132
- YDL085C-A: enables, IDA (part of protein metabolic process) PMID:31659041
- CDC73: enables, IPI with RTF1 PMID:11927560; IPI with PAF1 PMID:12242279; IPI with RTF1 PMID:12242279; IPI with PAF1 PMID:16429126; 11 more
- PIL1: enables, IPI with PKH1 PMID:11283351; IPI with PKH1 PMID:11805837; IPI with MRP8 PMID:16429126; IPI with PKH1 PMID:16429126; 13 more
- CDC39: enables, IPI with CCR4 PMID:11733989; IPI with POP2 PMID:11733989; IPI with CAF130 PMID:11733989; IPI with CAF40 PMID:11733989; 33 more
- MEC1: enables, IPI with LCD1 (occurs in nucleus) PMID:10950868; IPI with LCD1 (occurs in nucleus) PMID:11060031; IPI with LCD1 (occurs in nucleus) PMID:15755447; IPI with DPB11 PMID:19028869; 5 more
- PRP6: enables, IPI with DIB1 PMID:10688190; IPI with DIB1 PMID:18719252; IPI with DIB1 PMID:37968396
- MGT1: enables, IPI with UBR1 PMID:11805837; IPI with DUN1 PMID:11805837; IPI with UBR1 PMID:19164530; IPI with UFD4 PMID:19164530
- POP7: enables, IPI with POP4 (occurs in ribonuclease MRP complex) PMID:11880623; IPI with POP1 PMID:11880623; IPI with POP6 PMID:11880623; IPI with POP4 (occurs in ribonuclease MRP complex) PMID:15637077; 8 more
- RPL10: enables, IPI with SQT1 PMID:16429126; IPI with SQT1 PMID:37968396
- SEC22: enables, IPI with SED5 PMID:11959998; IPI with SEC20 PMID:16429126; IPI with GET3 PMID:18724936; IPI with SEC20 PMID:20005805; 14 more
- PAN1: enables, IPI with SLA1 (occurs in actin cortical patch) PMID:10594004; IPI with END3 (occurs in actin cortical patch) PMID:10594004; IPI with END3 (occurs in actin cortical patch) PMID:16429126; IPI with MYO5 PMID:17522383; 5 more
- MYO1: enables, IPI with IQG1 (has input IQG1) PMID:11082046; IPI with MLC1 PMID:11082046; IPI with MLC1 PMID:15210731; IPI with MLC2 PMID:15210731; 6 more
- CDC50: enables, IPI with DRS2 PMID:15090616; IPI with DRS2 PMID:19411703; IPI with DRS2 PMID:22791719; IPI with DRS2 PMID:31243363; 1 more
- RPP0: enables, IPI with RPP1A PMID:10688190; IPI with RPP2B PMID:12410829; IPI with RPP1A PMID:12410829; IPI with RPP2A PMID:12410829; 8 more
- VAC8: enables, IPI with ATG13 PMID:10837477; IPI with NVJ1 PMID:10888680; IPI with VAB2 PMID:10888680; IPI with ATG13 PMID:10888680; 5 more
- TLG2: enables, IPI with SEC17 PMID:10397773; IPI with TLG1 PMID:10397773; IPI with VTI1 PMID:10397773; IPI with VTI1 PMID:11739407; 7 more
- BUB1: enables, IPI with BUB3 PMID:10688190; IPI with CDC20 PMID:10704439; IPI with BUB3 PMID:10704439; IPI with BUB3 PMID:10837255; 11 more
- SLD3: enables, IPI with DPB11 PMID:17167415; IPI with CDC45 PMID:17167415; IPI with DPB11 PMID:17167417; IPI with RAD53 PMID:20835227; 9 more
- SRV2: enables, IPI with ACT1 PMID:10688190; IPI with ABP1 (occurs in actin cortical patch) PMID:11668184; IPI with ABP1 (occurs in actin cortical patch) PMID:11743162; IPI with CYR1 PMID:11805837; 17 more
- ROG3: enables, IPI with RSP5 PMID:12163175; IPI with RSP5 PMID:18976803
- SMB1: enables, IPI with SMD3 PMID:37968396; IPI with SMD3 PMID:9528767
- UTP5: enables, IPI with UTP15 PMID:10688190; IPI with UTP4 PMID:16429126; IPI with UTP9 PMID:18467557; IPI with UTP10 PMID:18467557; 18 more
- MRS2 (Mrs2p): enables, IPI with MFM1 PMID:20653776; IPI with MFM1 PMID:37968396
- NUT2: enables, IPI with RGR1 PMID:15477388; IPI with SOH1 PMID:15477388; IPI with SRB7 PMID:15477388; IPI with MED7 PMID:15477388; 12 more
- PRS2: enables, IPI with PRS5 PMID:10688190; IPI with PRS5 PMID:18719252; IPI with PRS5 PMID:37968396
- TAF8: enables, IPI with TAF10 (occurs in transcription factor TFIID complex) PMID:10688190; IPI with TAF10 (occurs in transcription factor TFIID complex) PMID:10788514; IPI with TAF10 (occurs in transcription factor TFIID complex) PMID:12138208; IPI with TAF10 (occurs in transcription factor TFIID complex) PMID:18719252; 1 more
- VPS24: enables, IPI with SNF7 PMID:18467557; IPI with SNF7 PMID:37968396
- CLB3: enables, IPI with CKS1 PMID:10688190; IPI with CKS1 PMID:11805837; IPI with CKS1 PMID:16429126; IPI with CKS1 PMID:20489023; 1 more
- GLE1 (nucleoporin GLE1): enables, IPI with NUP42 (occurs in nuclear pore) PMID:10684247; IPI with NUP42 (occurs in nuclear pore) PMID:18719252; IPI with SUP35 PMID:18724935; IPI with DBP5 PMID:19805289; 3 more
- SEC26: enables, IPI with RET3 PMID:16429126; IPI with ERV41 PMID:16429126; IPI with RET3 PMID:18467557; IPI with ERV41 PMID:18467557; 3 more
- BET5: enables, IPI with BET3 (occurs in TRAPP complex) PMID:11805826; IPI with BET3 (occurs in TRAPP complex) PMID:16429126; IPI with BET3 (occurs in TRAPP complex) PMID:17110339; IPI with BET3 (occurs in TRAPP complex) PMID:18585354; 5 more
- RRN6: enables, IPI with RRN7 PMID:10688190; IPI with RRN7 PMID:18719252; IPI with RRN7 PMID:37968396; IPI with RRN11 PMID:37968396; 4 more
- YLR345W: enables, IPI with PRP45 PMID:10688190; IPI with PRP45 PMID:11283351; IPI with FBP26 PMID:16429126; IPI with PRP45 PMID:18719252; 2 more
- UTP21: enables, IPI with UTP18 PMID:11805837; IPI with PWP2 (occurs in ribonucleoprotein complex) PMID:12150911; IPI with UTP6 (occurs in ribonucleoprotein complex) PMID:12150911; IPI with ENP1 PMID:12628929; 32 more
- NIP1: enables, IPI with SUI1 PMID:10688190; IPI with SUI1 PMID:11805837; IPI with PRT1 PMID:16429126; IPI with RPG1 PMID:16429126; 15 more
- GID7: enables, IPI with GID8 PMID:11805837; IPI with VID30 PMID:11805837; IPI with VID30 PMID:16429126; IPI with GID8 PMID:18719252; 3 more
- ATG3: enables, IPI with ATG7 PMID:10688190; IPI with ATG8 PMID:11100732; IPI with ATG7 PMID:12965207; IPI with ATG7 PMID:17227760; 10 more
- FES1: enables, IPI with SSA1 PMID:16429126; IPI with SSA1 PMID:18719252; IPI with SSA1 PMID:23217712
- FMP40: enables, IPI with PRP40 PMID:16606443
- NDJ1: enables, IPI with MPS3 PMID:18585352
- SET5 (S-adenosylmethionine-dependent methyltransferase): enables, IPI with UniProtKB:P02309 PMID:21179020; IPI with UniProtKB:P02309 PMID:22343720; IPI with UniProtKB:P61830 PMID:22343720; IPI with UniProtKB:P62805 PMID:22343720
- AVT3: enables, IPI with SNQ2 PMID:23831759
- GCD6: enables, IPI with GCD1 PMID:16429126; IPI with GCD1 PMID:24852487; IPI with GCD1 PMID:37968396
- SHP1 (protein phosphatase regulator SHP1): enables, IPI with CDC48 PMID:11805826; IPI with UFD2 PMID:11805837; IPI with CDC48 PMID:15258615; IPI with CDC48 PMID:16429126; 6 more
- BBC1: enables, IPI with MYO3 PMID:11743162; IPI with APP1 PMID:11743162; IPI with MYO5 PMID:11743162; IPI with MYO5 PMID:14737190; 11 more
- ALY1: enables, IPI with RSP5 PMID:16429126; IPI with RSP5 PMID:18976803; IPI with RSP5 PMID:20489023
- PSD2: enables, IPI with PDR17 PMID:24366873; IPI with PDR17 PMID:37968396
- NUP100: enables, IPI with KAP95 PMID:11104765; IPI with NUP85 PMID:17418788; IPI with NUP57 PMID:17418788; IPI with NUP42 PMID:17418788; 11 more
- ERF2: enables, IPI with SHR5 PMID:12193598
- BSP1: enables, IPI with SLA1 PMID:10688190; IPI with SLA1 PMID:11743162; IPI with YSC84 PMID:11743162; IPI with RVS167 PMID:11743162; 13 more
- REP2: enables, IPI with SGD:S000029674 (has input SGD:S000029674) PMID:28472368; IPI with UniProtKB:P03871 PMID:9393716
- PHO85: enables, IPI with PCL2 PMID:10688190; IPI with CLG1 PMID:10688190; IPI with PCL6 PMID:10688190; IPI with PCL7 PMID:10688190; 46 more
- MKK1: enables, IPI with SLT2 PMID:20489023; IPI with GIN4 PMID:20489023; IPI with STE11 PMID:26787465; IPI with SLT2 PMID:26787465
- ECO1: enables, IPI with RAD24 PMID:12665596; IPI with RFC5 PMID:12665596; IPI with RFC3 PMID:12665596; IPI with RFC1 PMID:12665596; 8 more
- SIS1: enables, IPI with SSA2 PMID:16429126; IPI with SSE1 PMID:16429126; IPI with SSA1 PMID:17892321; IPI with SSA2 PMID:17892321; 11 more
- HTA1: enables, IPI with NAP1 PMID:10688190; IPI with NAP1 PMID:11805837; IPI with NAP1 PMID:16299494
- MATALPHA1: enables, IPI with STE12 PMID:18719252; IPI with STE12 PMID:8339934
- TEF2: enables, IPI with EFB1 PMID:16429126; IPI with FAR8 PMID:16429126; IPI with BUD27 PMID:17612295; IPI with EFB1 PMID:17704259; 3 more
- VPS38: enables, IPI with VPS30 PMID:11157979; IPI with VPS30 PMID:16429126; IPI with VPS30 PMID:26450213; IPI with VPS30 PMID:37968396
- NUP159: enables, IPI with NUP82 PMID:16429126; IPI with KAP95 PMID:17418788; IPI with NUP82 PMID:18467557; IPI with NUP116 PMID:18467557; 5 more
- KRE28: enables, IPI with SPC105 PMID:14565975; IPI with SPC105 PMID:35042402; IPI with SPC105 PMID:37968396
- HYM1: enables, IPI with KIC1 PMID:11805837; IPI with KIC1 PMID:12972564; IPI with SOG2 PMID:12972564; IPI with KIC1 PMID:18719252; 1 more
- LUG1 (Lug1p): enables, IPI with SKP1 PMID:10688190; IPI with SKP1 PMID:11805837; IPI with SKP1 PMID:19882662; IPI with SKP1 PMID:37968396
- RPB11: enables, IPI with RPB3 PMID:16429126; IPI with RPB8 PMID:17937913; IPI with RPB3 PMID:18467557; IPI with RPB3 PMID:20094031; 3 more
- UBC4: enables, IPI with MOT2 PMID:16926149; IPI with EGD2 PMID:16926149; IPI with MOT2 PMID:25914052; IPI with MOT2 PMID:37968396
- CFT2: enables, IPI with PTA1 PMID:16429126; IPI with PTA1 PMID:19188448; IPI with PTA1 PMID:37968396
- SEC3: enables, IPI with RHO1 PMID:20062059
- ACA1: enables, IPI with CST6 PMID:23661758; IPI with CST6 PMID:37968396
- IES1: enables, IPI with NHP10 PMID:16429126; IPI with NHP10 PMID:24034245; IPI with NHP10 PMID:37968396
- GPA1: enables, IPI with STE4 PMID:10664449; IPI with STE4 PMID:10749875; IPI with STE4 PMID:11805837; IPI with STE4 PMID:16429126; 8 more
- FLO11: enables, IPI with FLO11 (part of cell-cell self recognition) PMID:32286952
- ERG29 (Erg29p): enables, IPI with PHO86 PMID:16429126; IPI with PHO86 PMID:18467557; IPI with PHO86 PMID:37968396
- NUP60: enables, IPI with NUP2 PMID:16429126; IPI with KAP95 PMID:16429126; IPI with NUP2 PMID:17418788; IPI with KAP95 PMID:17418788; 3 more
- SAM2 (methionine adenosyltransferase SAM2): enables, IPI with SAM1 PMID:16429126; IPI with SAM1 PMID:18719252; IPI with SAM1 PMID:31454312; IPI with SAM1 PMID:37968396
- RPN7: enables, IPI with RPN3 PMID:11742986; IPI with SEM1 PMID:15572408; IPI with RPN3 PMID:16429126; IPI with SEM1 PMID:16869714; 5 more
- SLM3: enables, IPI with HSP60 PMID:16429126; IPI with HSP60 PMID:37968396
- SBA1: enables, IPI with HSP82 PMID:15879519; IPI with HSP82 PMID:16625188; IPI with HSP82 PMID:18719252; IPI with HSP82 PMID:23396352; 1 more
- EMI2: enables, IPI with GLK1 PMID:11283351; IPI with GLK1 PMID:37968396
- RPC31: enables, IPI with RPC34 PMID:16429126; IPI with RPC34 PMID:37968396
- HSP78 (chaperone ATPase HSP78): enables, IPI with SSA1 PMID:16429126; IPI with SSA1 PMID:23217712
- FIR1: enables, IPI with SRO7 PMID:16788068; IPI with BOI1 PMID:19841731; IPI with BOI2 PMID:19841731
- ZRT1: enables, IPI with PDR5 PMID:23831759; IPI with PDR10 PMID:23831759; IPI with PDR15 PMID:23831759
- DUS1: enables, IPI with RSP5 PMID:16606443
- DED1: enables, IPI with DBP1 PMID:18467557; IPI with DBP1 PMID:31454312
- APL5: enables, IPI with VPS41 (has input VPS41) PMID:10559961; IPI with APM3 PMID:11805826; IPI with APL6 PMID:11805826; IPI with APS3 PMID:11805826; 9 more
- IMD4: enables, IPI with IMD3 PMID:16429126; IPI with IMD3 PMID:18467557; IPI with IMD3 PMID:18719252; IPI with IMD3 PMID:31454312; 1 more
- ELA1: enables, IPI with ELC1 PMID:10753924; IPI with DEF1 (happens during DNA damage response) PMID:23993092
- PDR17: enables, IPI with PSD2 PMID:24366873; IPI with PBI1 PMID:24366873; IPI with PSD2 PMID:37968396
- DOC1: enables, IPI with CDC27 (occurs in anaphase-promoting complex) PMID:12609981; IPI with CDC16 (occurs in anaphase-promoting complex) PMID:16429126; IPI with CDC16 (occurs in anaphase-promoting complex) PMID:21107322; IPI with CDC16 (occurs in anaphase-promoting complex) PMID:21186364; 9 more
- SEN15: enables, IPI with SEN34 PMID:37968396; IPI with SEN34 PMID:9200603
- KOG1: enables, IPI with KSP1 PMID:11805837; IPI with TOR1 PMID:12408816; IPI with LST8 PMID:12408816; IPI with TOR1 PMID:14736892; 5 more
- SKI6: enables, IPI with RRP45 PMID:11283351; IPI with DIS3 PMID:12972615; IPI with RRP45 PMID:15951817; IPI with RRP43 PMID:16429126; 52 more
- ACO2: enables, IPI with NFU1 PMID:37968396
- GTS1: enables, IPI with YSC84 PMID:10688190; IPI with RVS167 PMID:10688190; IPI with LSB3 PMID:10688190; IPI with YSC84 PMID:14737190; 6 more
- PEX6 (AAA family ATPase peroxin 6): enables, IPI with PEX1 (occurs in peroxisomal membrane; occurs in cytosol) PMID:16911527; IPI with PEX14 (occurs in peroxisomal membrane) PMID:16911527; IPI with PEX15 (occurs in peroxisomal membrane) PMID:16911527; IPI with PEX14 (occurs in peroxisomal membrane) PMID:18467557; 4 more
- INN1 (Inn1p): enables, IPI with HOF1 PMID:11743162; IPI with HOF1 PMID:18719252; IPI with SHO1 PMID:19841731; IPI with PEX13 PMID:19841731; 3 more
- YNL234W: enables, IPI with DCK1 PMID:37968396
- TUM1: enables, IPI with UBA4 PMID:19145231; IPI with NCS6 PMID:19145231; IPI with NCS2 PMID:19145231
